Set: MP_ABNORMAL_INHIBITORY_POSTSYNAPTIC_POTENTIAL
Species: Mus musculus
Database: MSigDB 2026.2.Mm, Mammalian Phenotype Ontology
Description: defect in the membrane potential detected in postsynaptic cells when an inhibitory impulse arrives at the synapse causing hyperpolarization
Exact source: MP:0002911

Members (8):
Gabbr1, Gabbr2, Gabrb3, Gjd2, Gria4, Prnp, Slc32a1, Sst
